Organism: Homo sapiens
Source: LncTarD

Positively regulated targets (1):
- MEG3 (maternally expressed 3): Endometrial fibrosis, cell proliferation(-);apoptosis process(-); PMID 27035110

Regulator (lncRNA or gene): miR-29b-3p
